Set: osteoarthritis
Species: Homo sapiens
Database: Enrichr library OMIM Expanded
Set type: genes associated with a disease
Resource: http://www.omim.org/downloads

Genes (84):
ADCY1 ADCY2 ADCY5 ADORA2A ADRB2 AHR AIP AKAP13 APC ARHGEF4 ARNT AXIN2 BUB1 CAV1 CAV3 CCAL1 CCND1 CDK1 CDX2 CEBPA CGA COL2A1 CREB1 CREBBP CRHR1
CSNK2A1 CSNK2A2 CTBP1 CTNNB1 CXCR2 DRD1 DRD2 EGFR EP300 FOS FRZB FUS GIPC1 GNAI2 GNAQ GNAS GTF2B HDAC2 HMGA2 HNF1A HNF1B HNF4A HSP90AA1 IGF1R IQGAP1
JAK1 JAK2 KPNA2 LHB LHCGR MATN3 MEN1 NCOR2 NFKB1 NHERF1 NR2F1 OPRD1 OS4 OS6 PIK3R1 PLAG1 POU2F1 PPARA PPP2CA PRKACA PTGIR PTK2 PTPN13 PTPRK PTPRU
RELA RGS18 SMAD1 STAT3 TFAP2A THRA TSHB TSHR VIPR1
